Gene set: fh1
Species: Homo sapiens
Database: Enrichr library Jensen TISSUES
Set type: genes or proteins expressed in a tissue or cell type
Resource: http://tissues.jensenlab.org/

Genes (23):
DIAPH1, MOCS1, WBP4, GRID2IP, DIAPH3, ZMYND8, FNBP1, PRPF40A, VPS18, FMNL1, NCKIPSD, DAAM2, PRPF40B, DIAPH2, SRGAP2, DAAM1, FMN2, FMNL3, FNBP4, INF2, FMNL2, FHOD3, FHOD1
